Organism: Homo sapiens
Source: miEAA, miRPathDB Reactome mature

microRNAs (1):
- hsa-miR-1910-5p

microRNA set: Tandem pore domain potassium channels
